Disease: double outlet right ventricle
Species: Xenopus tropicalis
Database: Alliance of Genome Resources disease annotations
Description: Incomplete transposition of the great vessels in which both the AORTA and the PULMONARY ARTERY arise from the RIGHT VENTRICLE. The only outlet of the LEFT VENTRICLE is a large ventricular septal defect (VENTRICULAR SEPTAL DEFECTS or VSD). The various subtypes are classified by the location of the septal defect, such as subaortic, subpulmonary, or noncommitted.
Identifier: DOID:6406
Synonyms: dextrotransposition of aorta; Double Outlet Right Ventricle, Noncommitted VSD; Double Outlet Right Ventricle, Subaortic VSD; Double Outlet Right Ventricle, Subpulmonary VSD; double outlet right ventricle with subpulmonary ventricular septal defect; Taussig Bing Anomaly
Parent terms: is a dextro-looped transposition of the great arteries; is a ventricular septal defect
Evidence codes: IEA electronic annotation

Associated genes (3):
- ece1 (endothelin converting enzyme 1): implicated via orthology, IEA based on Ece1 (Mmu)
- cripto.2 (EGF-CFC family member gene 2): implicated via orthology, IEA based on Cfc1 (Mmu)
- isl1 (ISL LIM homeobox 1): implicated via orthology, IEA based on ISL1 (Hsa)
